Structure: adult fruitless aDT-d (female) neuron
Species: Drosophila melanogaster
Database: Alliance of Genome Resources curated wild-type expression
Description: Adult female fruitless neuron with its soma in the anterior brain between the antennal lobe and ventrolateral protocerebrum (Cachero et al., 2010). It arborizes ipsilaterally in the superior protocerebrum (Cachero et al., 2010).
Identifier: FBbt:00110421
Synonyms: female aDT-d neuron; female AL1 neuron
Parent terms: is a adult fruitless aDT-d neuron; part of female organism

Genes expressed here (1):
- fru (fruitless): (adult stage, in situ reporter) PMID:20832311
